Disease: Lichen Sclerosus et Atrophicus
Species: Rattus norvegicus
Database: Rat Genome Database disease ontology annotations
Description: A chronic inflammatory mucocutaneous disease usually affecting the female genitalia (VULVAR LICHEN SCLEROSUS) and BALANITIS XEROTICA OBLITERANS in males. It is also called white spot disease and Csillag's disease.
Identifier: DOID:9001831
Synonyms: lichen scleroses; Lichen Sclerosis; Lichen Sclerosis et Atrophicus; lichen sclerosus
Parent terms: is a lichen disease
Evidence codes: ISO sequence orthology

Genes annotated directly (2):
- Il1rn (interleukin 1 receptor antagonist): severity, ISO PMID:7927338
- Eln (elastin): ISO PMID:11683283
